Coarctation of the descending aortic arch
Homo sapiens, Human Phenotype Ontology gene annotations

Narrowing or constriction of the aorta localized to the region of the descending trunk of arch of aorta.

Identifier: HP:0012305
Parent terms: is a Coarctation of aorta; is a Abnormal aortic arch morphology
Child terms with annotated genes: Preductal coarctation of the aorta (3); Postductal coarctation of the aorta (1)

Genes with this phenotype in their diseases (1):
- ALG3 (ALG3 alpha-1,3- mannosyltransferase): ALG3-CDG (ORPHA:79321, very rare)

Further genes annotated to more specific terms (4):
- CIROZ (ciliated left-right organizer protein containing ZP-N domains)
- EMILIN1 (elastin microfibril interfacer 1)
- GLI3 (GLI family zinc finger 3)
- PTH1R (parathyroid hormone 1 receptor)
